# ABarpaaap

Organism: Caenorhabditis elegans
Source: WormBase anatomy annotations

embryonic cell

Genes expressed here (5):
- egl-18 (Putative transcription factor egl-18): WBPaper00004833
- elt-6 (Transcription factor elt-6): WBPaper00040986; WBPaper00004833
- hcp-3 (Histone H3-like centromeric protein hcp-3): uncertain, WBPaper00005281
- hlh-2 (Helix-loop-helix protein hlh-2): WBPaper00002826
- nhr-2 (Nuclear hormone receptor family member nhr-2): uncertain, WBPaper00002779

Genes expressed here: WBPaper00040986 (22):
- unc-130 (Forkhead box protein unc-130)
- fkh-4 (Forkhead box protein fkh-4)
- zip-8 (bZIP transcription factor 8)
- ceh-41 (Homeobox domain-containing protein)
- nhr-49 (NR LBD domain-containing protein;Nuclear hormone receptor family member nhr-49)
- nhr-23 (Nuclear hormone receptor family member nhr-23)
- lin-26 (Transcription factor lin-26)
- pbrm-1 (Bromo domain-containing protein;HMG box domain-containing protein)
- saeg-2 (Suppressor of activated egl-4 protein 2)
- nhr-68 (NR LBD domain-containing protein;Nuclear hormone receptor family member nhr-68)
- die-1 (C2H2-type domain-containing protein)
- lsy-27 (Zinc finger protein lsy-27)
- myrf-2 (Myelin regulatory factor homolog 2, N-terminal)
- ceh-21 (Homeobox protein ceh-21)
- ref-2 (Zinc finger transcription factor ref-2)
- sup-37 (C2H2-type domain-containing protein)
- R144.3 (C2H2-type domain-containing protein)
- tbx-8 (T-box transcription factor tbx-8)
- C25D7.10 (TPT domain-containing protein)
- nhr-171 (Nuclear receptor domain-containing protein)
- egl-27 (Egg-laying defective protein 27;GATA-type domain-containing protein)
- egl-5 (Homeobox protein egl-5)

Identifier: WBbt:0006499
Parent terms: is a embryonic cell
